Gene set: BCL7C
Species: Homo sapiens
Database: Enrichr library BioPlex 2017
Set type: proteins that physically interact with the named protein or belong to its complex
Resource: http://bioplex.hms.harvard.edu/

Genes (52):
- INTS14 (integrator complex subunit 14)
- SMARCA2 (SWI/SNF related BAF chromatin remodeling complex subunit ATPase 2)
- CAP1 (cyclase associated actin cytoskeleton regulatory protein 1)
- ACTR8 (actin related protein 8)
- DPF2 (double PHD fingers 2)
- CIZ1 (CDKN1A interacting zinc finger protein 1)
- BCL7A (BAF chromatin remodeling complex subunit BCL7A)
- BICRAL (BICRA like chromatin remodeling complex associated protein)
- SMARCD1 (SWI/SNF related BAF chromatin remodeling complex subunit D1)
- ACTBL2 (actin beta like 2)
- PHACTR2 (phosphatase and actin regulator 2)
- WDR54 (WD repeat domain 54)
- ACTR5 (actin related protein 5)
- ACTL6B (actin like 6B)
- ARID1A (AT-rich interaction domain 1A)
- SMARCE1 (SWI/SNF related BAF chromatin remodeling complex subunit E1)
- DPF3 (double PHD fingers 3)
- SMARCA4 (SWI/SNF related BAF chromatin remodeling complex subunit ATPase 4)
- ACTL6A (actin like 6A)
- SMARCD3 (SWI/SNF related BAF chromatin remodeling complex subunit D3)
- PBRM1 (polybromo 1)
- ACTR10 (actin related protein 10)
- SMARCB1 (SWI/SNF related BAF chromatin remodeling complex subunit B1)
- BICRA (BRD4 interacting chromatin remodeling complex associated protein)
- INO80 (INO80 complex ATPase subunit)
- BRD9 (bromodomain containing 9)
- FBXO30 (F-box protein 30)
- SCIN (scinderin)
- INO80B (INO80 complex subunit B)
- SS18 (SS18 subunit of BAF chromatin remodeling complex)
- CAP2 (cyclase associated actin cytoskeleton regulatory protein 2)
- PHACTR4 (phosphatase and actin regulator 4)
- ACTB (actin beta)
- SMARCC2 (SWI/SNF related BAF chromatin remodeling complex subunit C2)
- NFRKB (nuclear factor related to kappaB binding protein)
- ARID1B (AT-rich interaction domain 1B)
- SMARCD2 (SWI/SNF related BAF chromatin remodeling complex subunit D2)
- TWF2 (twinfilin actin binding protein 2)
- ARID2 (AT-rich interaction domain 2)
- BRD7 (bromodomain containing 7)
- BCL7B (BAF chromatin remodeling complex subunit BCL7B)
- INO80C (INO80 complex subunit C)
- TWF1 (twinfilin actin binding protein 1)
- LIMA1 (LIM domain and actin binding 1)
- MYO1B (myosin IB)
- PHF10 (PHD finger protein 10)
- SMARCC1 (SWI/SNF related BAF chromatin remodeling complex subunit C1)
- ACTA2 (actin alpha 2, smooth muscle)
- STK11IP (serine/threonine kinase 11 interacting protein)
- DPF1 (double PHD fingers 1)
- GSN (gelsolin)
- SPIRE1 (spire type actin nucleation factor 1)
